Angioma
Homo sapiens, DisGeNET, all sources

UMLS: C1959588
Class: Neoplastic Process

Score 0.3 or more (4):
PTEN IDH1 IDH2 YAP1

Score below 0.1, mostly text-mined (7):
- VEGFA (vascular endothelial growth factor A)
- VHL (von Hippel-Lindau tumor suppressor)
- ACTB (actin beta)
- KRIT1 (KRIT1 ankyrin repeat containing)
- BRK1 (BRICK1 subunit of SCAR/WAVE actin nucleating complex)
- SUCNR1 (succinate receptor 1)
- VHLL (VHL like)
